# ZNF557 (zinc finger protein 557)

Organism: Homo sapiens
Source: ChEA3 tissue library, circulatory
Content: genes co-expressed with the factor in samples of this tissue

Co-expressed genes (300):
ZNF426, ZNF765, GDAP2, ZFX, LIN7C, NAPG, TOR1AIP2, MCM9, ZNF490, MGA, ZNF451, EXOSC6, INPP5B, ZNF234, STRN3, ZNF250, FBXW7, TULP4, RC3H1, CDKAL1, MTHFD2L, ZNF568, RO60, PALS2, ZNF570,
OTUD7B, HACE1, NUGGC, AFG2A, EXOC8, ATP6V0A2, ZNF674, PEX13, PIK3C3, CROCCP3, ARIH1, ACOX1, DUSP19, TRAPPC2, ZNF252P, GPALPP1, ZYG11B, ZNF543, ZNF28, ZNF813, SEC14L6, ZNF555, ZNF124, MEIOC, ZNF766,
NT5DC3, MORC3, IRGQ, SPICE1, RUFY2, PTCD3, MCF2L2, PTPN4, PIAS2, ZNF626, SDCCAG8, STXBP4, ZNF493, CACUL1, FBXL20, DCUN1D1, ATL3, ZNF382, RP11-307A17.2, PGBD4, SLC35F5, ZNF527, ZNF780A, ANGEL2, TOGARAM2,
ZNF713, TFAP4, ZNF611, FNIP1, SBNO1, HAPSTR1, MTPAP, POMK, ZBP1, TNRC6B, NMNAT1, CEP97, ABRAXAS1, HYKK, ZNF891, SUZ12P1, PTBP2, ZNF200, FAM227A, BROX, SMYD4, ZNF665, ZNF850, ZNF772, ZKSCAN3,
SMAD4, NOL9, C12orf60, CNOT2, SLC60A2, CEP44, TMEM67, KIR3DX1, ZNF70, ZNF225, SUDS3, ZNF667, PAPOLG, MRPL42, NUDT6, FOXN2, TCEANC, MDM4, ZNF546, ZNF224, RP11-113D6.10, ZNF460, ZNF566, MMS22L, TRIM13,
AMY2B, SLC1A6, XPNPEP3, ZNF101, PRELID2, SCAND2P, DCAF16, ETNK1, DNAL1, EML6, SLX4IP, TMEM33, ZNF8, AC156455.2, ZNF780B, CA5A, TTC39B, ZNF788P, SFXN2, RAB33B, ZNF844, MPHOSPH9, NPFFR1, CEP57L1, ZNF7,
LRRC74B, ZNF660, DPY19L1P1, CTCFL, EPS15, ZNF383, SLC30A4, RP11-10O17.1, TRIM38, ADGRD2, RBM12B, SEPTIN14, CTD-2245F17.3, ZNF440, TAF8, ACSF3, RP11-252A24.2, TBL1XR1, CEP43, SNX27, RP11-111M22.2, KCNA7, UBE3D, ALG10B, ZNF264,
MDM2, UBR2, EIF4E, RP11-176H8.1, TMEM184C, POLK, RFTN2, GPLD1, THAP5, PDXDC2P, NUBPL, ETFBKMT, RP11-169L17.3, ZNF562, CYP3A5, NANOG, CARF, RPP14, C17orf75, SLC30A7, ADGRF1, KIAA0825, ACVR2B, TSPAN19, CYP4F8,
DYRK1A, ZNF573, ST7L, LIN54, SAG, NCMAP, ZBTB10, ANKS4B, MTR, LRIG2, ZNF808, ACVR2A, AP4S1, ZNF717, ZNF835, FBXL4, ASB3, ZNF268, METTL15, RLIM, COL19A1, ZNF548, ZFAND4, BRWD1, SAR1B,
CSMD3, CA5B, AVL9, UQCRHL, ITPRIPL2, RSKR, CHRNA7, SMAD2, ADCY2, ZNF587, AC000367.1, TYW5, ZNF652, HSPBAP1, SLC27A5, CDS2, SLC35A3, TCEANC2, CYP20A1, ZBTB8B, VMA21, ABHD18, ZNF121, LCN15, GSTO2,
PCDHGB8P, SMU1, PLA2G4D, SLC14A2, AP003068.18, KLHL33, RP11-454F8.2, ZNF273, AKAP5, RBBP5, ORC2, PDS5B, RREB1, ZNF773, MAPKAPK5, SCIN, ULK4, MYO9A, DCUN1D3, GIPR, PTEN, ZNF385C, PRDM7, ASPA, CHDH,
INTS2, CTDSPL2, FBXO22, FAM221A, XRRA1, PELI2, DCHS2, ZNF333, B3GALNT2, SEC14L5, AGO3, DNAH7, GTPBP10, TMEM41B, TBC1D32, METTL8, CEPT1, ALG14, ERCC6L2, ZNF419, NAPB, ZBTB3, DENND2C, RP5-1198O20.5, FRRS1L
